Set: GOBP_JNK_CASCADE
Species: Homo sapiens
Database: MSigDB 2026.2.Hs, GO biological process
Description: JNK cascade
Exact source: GO:0007254

Members (173):
AGER, AIDA, AMBP, APP, ARHGEF6, ATF2, AXIN1, BECN1, BIRC7, BIRC8, CARD9, CASR, CCDC88C, CCL19, CCL21, CCN2, CCR7, CD27, COPS5, CRACR2A, CRK, CRKL, CYLD, DAB2IP, DACT1,
DAXX, DKK1, DNAJA1, DUSP10, DUSP19, DUSP22, DUSP3, DUSP9, DVL2, DVL3, EDA2R, EDAR, EDN1, EPHA4, EPHB1, ERBB2, ERBB3, ERN1, ERN2, F2RL1, FCGR2B, FGF12, FGF14, FGF19, FKTN,
FLT4, FZD10, FZD7, GADD45A, GADD45B, GADD45G, GPS1, GPS2, GRIK2, GSTP1, HDAC3, HIPK2, HIPK3, HMGB1, HRAS, IGF1R, IL1B, IRAK1, IRAK4, ITCH, JUN, KLHL31, LRRK2, LTBR, MAP1LC3A,
MAP2K4, MAP2K7, MAP3K10, MAP3K11, MAP3K12, MAP3K13, MAP3K15, MAP3K20, MAP3K5, MAP3K6, MAP3K7, MAP4K1, MAP4K2, MAP4K3, MAP4K4, MAPK10, MAPK8, MAPK8IP1, MAPK8IP2, MAPK8IP3, MAPK9, MAPKBP1, MARVELD3, MBIP, MDFI,
MDFIC, MDFIC2, MECOM, MEN1, MFHAS1, MINK1, MIR92A1, MTURN, MYD88, MYOC, NAIP, NCOR1, NFKB1, NOD2, NPPA, NR2C2, NRK, PDCD4, PER1, PHLPP1, PINK1, PJA2, PLCB1, PRKN, PRMT1,
PTGER4, PTK2B, PTPN1, PTPN22, PYCARD, RAP2A, RASSF2, RGS2, RIPK1, RNF13, SDCBP, SEMA3A, SERPINF2, SH2D3A, SH2D3C, SH3RF1, SH3RF2, SH3RF3, SIRPA, SLAMF1, SMAD3, TAOK1, TAOK2, TAOK3, TIRAP,
TLR3, TLR7, TLR9, TNF, TNFRSF11A, TNFRSF19, TNIK, TPD52L1, TRAF2, TRAF4, TRAF6, TRIB1, TRPV4, ULK4, UNC5CL, WNT16, WNT5A, WNT7A, WNT7B, XIAP, ZMYND11, ZNF622, ZNF675
